Naa40
Mus musculus, miEAA, miRTarBase mature

microRNAs (3):
mmu-let-7b-5p, mmu-miR-149-5p, mmu-miR-24-3p
